Organism: Caenorhabditis elegans
Source: WormEnrichr library GO Biological Process GeneRIF
Set type: genes linked to the term through PubMed papers that mention both

Genes (10):
sma-6 tom-1 eps-8 ppk-3 fpn-1.1 unc-18 pmk-3 unc-13 let-23 sma-10

Gene set: positive regulation of intracellular signal transduction (GO:1902533)
